IARS1 (Homo sapiens): relations recorded in MSigDB transcription factor motif sets

IARS1 has its expression controlled by DDIT3; GFI1; PAX8; POU1F1.